PD119867
Homo sapiens, Probes & Drugs

Targets (11):
- HDAC8 (histone deacetylase 8): biochemical pActivity 7.38
- HDAC6 (histone deacetylase 6): biochemical pActivity 7.38
- HDAC3 (histone deacetylase 3): biochemical pActivity 7.38
- HDAC7 (histone deacetylase 7): biochemical pActivity 7.38
- HDAC5 (histone deacetylase 5): biochemical pActivity 7.38
- HDAC4 (histone deacetylase 4): biochemical pActivity 7.38
- HDAC11 (histone deacetylase 11): biochemical pActivity 7.38
- HDAC1 (histone deacetylase 1): biochemical pActivity 6.23
- HDAC9 (histone deacetylase 9): biochemical pActivity 7.38
- HDAC2 (histone deacetylase 2): biochemical pActivity 7.38
- HDAC10 (histone deacetylase 10): biochemical pActivity 7.38
